Organism: Mus musculus
Source: miEAA, miRTarBase mature

microRNAs (4):
- mmu-miR-136-5p
- mmu-miR-190a-5p
- mmu-miR-362-5p
- mmu-miR-9-5p

microRNA set: Lgi1
